Organism: Homo sapiens
Source: Enrichr library Rummagene kinases
Set type: gene sets mined from supplementary tables of open-access papers
Resource: https://rummagene.com/

Genes (399):
ATP5F1C, GABRE, FOS, DRD5, POLR3G, PIK3CG, KHK, IRS1, VIPR2, GSTM5, DNMT1, HTR3A, GSTA3, GGTLC3, ZBTB20, CDK6, PRKAR1A, PACS1, AHR, HTR3B, PALLD, IAPP, ELN, NR1I3, DHFR,
NCOA2, ABCC8, VKORC1, UBA1, SLC6A3, IL6, STAT1, PDPK2P, KDSR, PDK2, POLG, RFX6, DHFR2, HBB, IL2RA, PEX6, GJB3, IL1RN, MT-ND1, GABRB3, GALR2, CELA1, MED1, SPINK1, ADH5,
HJV, CA2, CALCRL, CSNK2A3, PYY, PLIN1, CYP19A1, GLIS3, RETN, SLC25A4, GGT3P, SLC18A1, AKR1B1, CISD2, JAK1, HNF1B, GAD2, HK2, GRIN3A, CP, LMF1, CA5B, NPPB, RXRA, PRSS2,
LEP, ESRRA, GABRP, HLA-DRB3, IP6K1, SOD1, GSTK1, HLA-DRB4, HCK, DDC, MMP9, NCOA1, HLA-DRB1, PPARG, VDR, IGF1R, NOP10, GNAS, ADRA1A, HMGA1, CDKAL1, CA9, PPP1R3A, GPR101, PTGIR,
POLD1, ADRA2B, HSP90AA1, PKIA, WFS1, GABRD, MT-CO2, TXNDC12, MAPK1, GPX4, MKKS, HNF4A, PTPN22, GSTA5, NQO1, HBD, MGST1, SHC1, AR, CA6, HLA-DRB5, TP53, NR3C2, PRKCB, PDX1,
USP8, TNF, LCN2, PPARA, BSCL2, HAMP, DRD1, CTRB1, TAT, HTR7, PAX4, ADRA1B, BBS4, PTF1A, HBA1, GPR39, AIP, PLAGL1, CA14, PRSS3P2, CBLB, GRIN2A, RTEL1, YARS1, HLA-DQA2,
CTRB2, TPR, HLA-DQB1, GSTM2, HSD17B1, PRKCA, GPD2, HPGDS, ACTB, GJB4, FFAR2, SARS2, CAVIN1, GABRB1, ADRB3, BRCA2, GABRG2, PLTP, GABRA4, GABRG3, DRD2, GRIN2B, SH3RF1, CTRC, DCAF17,
CDKN2A, CYP1B1, PARN, HIBCH, IGF1, GABRA6, GRIN1, NSMCE2, PLA2G4A, GJA1, PAH, DNAJC3, COMT, ADRB2, SLC30A8, LSS, CTC1, PON1, SDCCAG8, CAV1, LEMD3, AKT2, DBH, HNF1A, GRIN2D,
HTR1A, CEBPB, SLC2A2, FXN, LIPE, TINF2, SLC19A2, GATA6, APOA5, ENPP1, CBR1, COL6A1, SLC2A4, EPOR, CSNK2A1, GGT2P, GPX6, CASR, MBL2, AURKB, ESR2, GABRG1, PEA15, ITGA4, EIF3F,
EIF2AK3, NEUROD1, GABRA3, GCGR, MGAM, INSR, GATM, KCNJ11, MT-ND6, LIPC, SLC6A2, ACE2, ATM, SHBG, NQO2, MGST3, KRAS, CA4, ATP5F1A, GPX1, CSNK2B, PYY3, RRAD, UCP3, FFAR1,
GRIN2C, GPX3, WRN, GGTLC1, HFE, GPX5, NHP2, GYS1, PDE4A, GLRX2, CFLAR, HLA-DQB2, PRSS1, IARS1, GSTM4, TCF7L2, PRKACA, MGST2, EIF2S3, AKR1C2, ACE, AKR1C3, PTK2B, LMNA, XRCC4,
HBA2, PAX6, GPER1, ADRB1, HMGA2, PIK3R3, PGR, ATP5F1B, AGPAT2, GPX7, HSP90AA4P, ZFP57, TAP1, PDE11A, ATP2A2, SLC18A2, GGTLC2, BCAT2, SLC2A1, GABRB2, GPX2, PNPLA2, SMAD4, NR1I2, DPP4,
EIF2S3B, UTP25, SLC29A3, GLO1, GABRA1, MT-CO1, GPIHBP1, SF3B3, GSTO1, CNBP, RUVBL2, GABRA5, GABRQ, ACTG2, MAFA, HSPA2, GSS, YARS2, GSTA1, SLC6A4, SYK, GSTP1, GSTO2, ESD, PTPN1,
CRYZ, ADIPOQ, NDP, ADRA2A, LHX1, ESRRB, GSTM3, TERT, POLG2, STAT3, DRD3, ALB, PBX1, SOD2, IER3IP1, CDH23, CA3, PDPK1, ESR1, APOE, AIRE, FOXP3, MTNR1B, SOAT1, PALB2,
TH, SIGMAR1, ADRA1D, BBS1, GPX8, HLA-DQA1, BRCA1, GSTM1, BCAT1, GSR, ALDH2, MTTP, DKC1, GGT1, TOP2B, TYR, ACADSB, SOAT2, GABRA2, INS, PIK3R1, GSTA2, AKR1C1, AKT1, PRSS3,
IARS2, MLXIPL, ARMC5, MT-CYB, UBR1, AKR1C4, WRAP53, CA1, CPA1, DHX36, HOXA10, TOP2A, UNC13B, ADRA2C, GATA3, CTLA4, CAPN10, PTGS1, GLRX, HAGH, PDE4D, PIM1, LTC4S, PROK2

Gene set: PMC7884824-table4.xlsx-Sheet1-Table S4 Interaction Data Among MCXZ Putative Targets And DM-related Genes DMPK
Study: PMC7884824
